microRNA set: Tpm2
Species: Mus musculus
Database: miEAA, miRTarBase mature

microRNAs (1):
- mmu-miR-124-3p
